# increased duration of mitotic anaphase B

Organism: Schizosaccharomyces pombe
Source: PomBase single-locus phenotype annotations

A cellular process phenotype in which the duration of progression through anaphase B of mitosis is longer than normal. Anaphase B is the stage of mitosis in which the polar microtubules elongate and the two poles of the spindle move farther apart.

Genes whose perturbation gives this phenotype (6):
- klp8 (kinesin-like protein Klp8): klp8delta (deletion, microscopy) PMID:31276301
- dis1 (TOG/XMAP215 microtubule plus end tracking polymerase Dis1): dis1delta (deletion, microscopy) PMID:34080538
- clp1 (Cdc14 family protein phosphatase Clp1): clp1delta (deletion, microscopy) PMID:34080538
- atb2 (tubulin alpha 2): atb2-983 (amino_acid_mutation, Not assayed or wild type, cell growth assay) PMID:16394105
- klp9 (kinesin-6 family microtubule motor protein Klp9): klp9delta (deletion, microscopy) PMID:34080538; klp9delta (deletion, microscopy) PMID:30806623
- dnt1 (nucleolar protein Dnt1): dnt1delta (deletion, microscopy) PMID:36108046

Identifier: FYPO:0005706
Synonyms: increased duration of anaphase B during mitotic cell cycle; increased duration of mitotic anaphase B during vegetative growth; increased duration of mitotic anaphase B progression; prolonged mitotic anaphase B
Parent terms: is a increased duration of mitotic anaphase
